Organism: Homo sapiens
Source: Enrichr library PFOCR Pathways 2023
Set type: genes read from a pathway figure of a published paper
Resource: https://pfocr.wikipathways.org/

Genes (9):
- ATG10 (autophagy related 10)
- ATG12 (autophagy related 12)
- ATG13 (autophagy related 13)
- ATG3 (autophagy related 3)
- ATG5 (autophagy related 5)
- ATG7 (autophagy related 7)
- LAMP2 (lysosome associated membrane protein 2)
- ULK2 (unc-51 like autophagy activating kinase 2)
- UVRAG (UV radiation resistance associated)

Set: PMC4579870 F1
Study: PMC4579870
